mesaxon
Gallus gallus, Gene Ontology annotations

Portion of the ensheathing process (either myelin or non-myelin) where the enveloping lips of the ensheathing cell come together so that their apposed plasma membranes run parallel to each other, separated by a cleft 12 nm wide.

Identifier: GO:0097453
Parent terms: is a ensheathing process
Aspect: cellular component
Evidence codes: IEA electronic annotation

Genes annotated directly (1):
- CLDN19 (claudin 19): located in, IEA
